# TWIST1 (twist family bHLH transcription factor 1)

Organism: Homo sapiens
Source: ChEA3 tissue library, ovary
Content: genes co-expressed with the factor in samples of this tissue

Co-expressed genes (300):
DLX1, PAX9, TBX2, TBX1, SHC1, BAGE5, SIX1, RP11-666A1.4, STARD4, RBM17P4, RP11-578F21.10, MRPS36P2, DLX2, MSX2P1, ARMC9, RP11-206L10.17, AC136616.1, RP11-746M1.2, SOX8, CALML6, AC055876.1, SYPL2, TEX15, RP11-1252D15.1, DPPA3P3,
CTC-338M12.13, HGF, SOCS2, UBE2Q2P11, CH17-248H7.2, RNASEH1P1, ID3, SGCZ, RP11-746P2.5, EPOP, ARF4P4, NAP1L3, MREGP1, AC018696.1, LTK, CTA-714B7.4, RP13-766D20.1, SEPTIN14P8, RIPPLY2, CH17-232I21.1, MAB21L2, FERMT2, SATB1, PWWP2AP1, HES6,
DPYSL4, LA16C-2F2.5, CRACR2B, TBX10, ITPKA, EVA1B, RP11-671M22.4, RP11-348H3.4, SLC6A10P, RP11-589M4.4, EME2, LHX8, RP11-12A20.12, FAM156A, AC104451.2, RP11-756P10.1, NR2F1, PGPEP1L, RP11-485O14.1, CDC50B, NCAM2, TRBV26OR9-2, EFR3B, CPT1C, RP11-17M15.2,
DUX4L37, MED15P4, RPS26P34, RP11-340E6.1, RP11-368M16.9, RDH10, CBARP, MAP3K14, JAM3, TIMP1, RP11-776K3.1, RP11-326C3.16, DIRAS1, SPRY2, EMP1, PLPP7, RP11-263C16.2, LONRF2P2, BANF1P2, ROCK1, RP11-404K5.1, RP11-669B18.1, CIMAP1D, RSAD1, ISL2,
CYP3A52P, METAP1D, KCNQ2, MEIOB, NF1P8, RBPMS2, ATP8B2, CALHM4, STK40, BRD2, IGF2BP1, HTR1F, RP11-274E7.2, RPL12P42, NRGN, RP11-763B22.11, TTLL3, RP11-323I15.3, PBX3, AC016629.7, LUC7L3, CTD-2126E3.5, AC009477.7, RPL23AP84, HNRNPA1P31,
PWP2, FBP2, AC006026.9, DUX4L50, NES, AL355480.4, CDC42EP5, SAPCD2, PCOLCE, WDR55, RP11-746P2.3, TMEM41B, ZNRF2P1, RP11-927P21.4, PRSS51, RPS26P4, ZDHHC20P1, RP11-405L18.4, ITPRIPL1, TMEM89, ANO3, LYRM9, CXADRP3, LL0XNC01-240C2.1, ESPNL,
COX7BP1, CCDC8, CTD-2160D9.1, RP11-1134I14.4, PABPC1L, GJA1, CBX6, TLNRD1, RP11-490D19.8, FGD1, RP11-815J4.7, TRIM9, LUC7L, GLI1, ISYNA1, PNKP, DDX43P3, NLGN2, SRRT, RP11-777B9.4, RTN4, DDX39B, AC010525.5, PTCH1, ZNF467,
ZBTB5, RCOR1, RP11-91K8.2, GATA2, TP53I3, KREMEN2, RP11-1042B17.2, HMGN3P1, RP11-12A20.13, ARPC4-TTLL3, RP11-275O4.4, LENG8, ADAM11, PLPPR3, CTC-260E6.2, AL355480.1, MSTO2P, RP11-1112G13.3, CHD1L, NKX1-1, SCML2, RP11-348H3.5, FOXN4, FOXO1B, STXBP1,
FUS, DUS1L, GNG8, LA16C-306E5.2, RP11-632K20.8, MEIS2, HMG20B, LTBP4, PCBP3, LBX1, GOLGA8A, IGLV3-2, PGBDF, RSL24D1P3, CDK2AP2P3, CTD-2021A8.3, RP11-22B23.2, DKKL1, RP11-649E7.8, RP11-846F4.11, DLG4, KRTAP7-1, PDIA3P2, RPS21P1, KB-1125A3.10,
FAM27B, APLP1, CCNL2, DDX42, FHL3, CEMIP2, PPP1R9B, PFN4, MAST2, LINC00265-2P, ROBO1, RNASEH1P2, HNRNPABP1, RP11-752G15.4, MSRB3, NAB2, RP11-501C14.7, RP11-374M1.11, MAT2A, IGLV5-52, SRSF2, HMGB1P29, CYP27B1, HMGN2P22, ANKRD34A,
UQCRFS1P3, EXTL1, KAZALD1, SELENON, CTD-2021A8.2, SSBP4, PTMS, CTAGE7P, MAPK12, MTND4P24, FOXL2, GSTT2B, VN1R51P, RP11-1212A22.8, RP11-460E7.8, AC243734.1, ZNF263, ADGRB2, SNAI2, RCOR2, GABBR1, GNPNAT1, SCARF2, RP11-195F19.29, RP11-430A19.2,
ZCCHC3, P3H3, NUCLEOLIN, VMO1, SMARCE1P7, RP11-834C11.12, RP11-494O16.3, HNRNPA0, RP11-475I24.9, LRWD1, TUBB4BP1, HOXB2, RP11-157L3.10, STUB1, RP11-80H5.5, XXYAC-YRM2136_A.2, TERF1P2, PFN1P4, AC004383.3, ADGRF5P2, AL589743.1, FKBP10, RP4-682C21.2, SARM1, RP11-34P13.15
